Organism: Gallus gallus
Source: Gene Ontology annotations
Aspect: biological process
Evidence codes: IBA biological aspect of ancestor; IEA electronic annotation

Genes annotated directly (2):
- PMM1 (phosphomannomutase 1): involved in, IBA; IEA
- PMM2 (phosphomannomutase 2): involved in, IBA

Genes annotated directly: involved in, IEA (4):
MAN2A2, MAN2B2, MAN2C1, MAN2A1

Further genes annotated to more specific terms (1):
MPI

GO term: mannose metabolic process
The chemical reactions and pathways involving mannose, the aldohexose manno-hexose, the C-2 epimer of glucose. The D-(+)-form is widely distributed in mannans and hemicelluloses and is of major importance in the core oligosaccharide of N-linked oligosaccharides of glycoproteins.
Identifier: GO:0006013
Synonyms: mannose metabolism
Parent terms: is a hexose metabolic process
Child terms with annotated genes: mannose catabolic process (1)
